# Human rhinovirus A50 1B

Organism: Homo sapiens
Source: Enrichr library Virus-Host PPI P-HIPSTer 2020
Set type: human proteins that interact, or are predicted to interact, with a virus or viral protein
Resource: http://phipster.org/

Genes (24):
- YWHAG (tyrosine 3-monooxygenase/tryptophan 5-monooxygenase activation protein gamma)
- CSMD3 (CUB and Sushi multiple domains 3)
- STAT1 (signal transducer and activator of transcription 1)
- ITGA4 (integrin subunit alpha 4)
- B2M (beta-2-microglobulin)
- CD55 (CD55 molecule (Cromer blood group))
- CSNK2A1 (casein kinase 2 alpha 1)
- SRC (SRC proto-oncogene, non-receptor tyrosine kinase)
- BRCA1 (BRCA1 DNA repair associated)
- SFN (stratifin)
- ELAVL1 (ELAV like RNA binding protein 1)
- APP (amyloid beta precursor protein)
- CD46 (CD46 molecule)
- YWHAE (tyrosine 3-monooxygenase/tryptophan 5-monooxygenase activation protein epsilon)
- FN1 (fibronectin 1)
- C4BPA (complement component 4 binding protein alpha)
- ICAM1 (intercellular adhesion molecule 1)
- NPM1 (nucleophosmin 1)
- SELP (selectin P)
- YWHAB (tyrosine 3-monooxygenase/tryptophan 5-monooxygenase activation protein beta)
- YWHAQ (tyrosine 3-monooxygenase/tryptophan 5-monooxygenase activation protein theta)
- YWHAZ (tyrosine 3-monooxygenase/tryptophan 5-monooxygenase activation protein zeta)
- GRB2 (growth factor receptor bound protein 2)
- YWHAH (tyrosine 3-monooxygenase/tryptophan 5-monooxygenase activation protein eta)
